# cell wall macromolecule catabolic process

Organism: Candida tropicalis MYA-3404
Source: Gene Ontology annotations
Aspect: biological process
Evidence codes: IEA electronic annotation

The chemical reactions and pathways resulting in the breakdown of macromolecules that form part of a cell wall.

Genes annotated directly: acts upstream of or within, IEA (6):
ACF2, CTRG_00875, CTRG_01270, CTRG_04177, CTRG_05676, ENG1

Identifier: GO:0016998
Synonyms: cellular cell wall macromolecule breakdown; cellular cell wall macromolecule catabolic process; cellular cell wall macromolecule catabolism; cellular cell wall macromolecule degradation
Parent terms: is a macromolecule catabolic process; is a cell wall macromolecule metabolic process
